Organism: Homo sapiens
Source: Human Phenotype Ontology gene annotations

Genes with this phenotype in their diseases (2):
- LAMA3 (laminin subunit alpha 3): laryngo-onycho-cutaneous syndrome (OMIM:245660, 6/6)
- PDGFRB (platelet derived growth factor receptor beta): ocular pterygium-digital keloid dysplasia syndrome (OMIM:621091, 3/3)

Phenotype: Corneal pterygium
Corneal pterygium is an ocular surface disease characterized mainly by a wing-shaped growth of limbal and conjunctival tissue over the adjacent cornea.
Identifier: HP:0034363
Synonyms: Surfer's eye; Wing-shaped conjunctiva
Parent terms: is a Abnormal conjunctiva morphology
